# aspartate family amino acid biosynthetic process

Organism: Homo sapiens
Source: Harmonizome dataset GO Biological Process Annotations
Set type: biological process
Association: gene-biological process associations from curated gene annotations
Measurement: association by literature curation

The chemical reactions and pathways resulting in the formation of amino acids of the aspartate family, comprising asparagine, aspartate, lysine, methionine and threonine. (Gene Ontology, GO_0009067)

Genes (22):
- ADI1 (acireductone dioxygenase 1)
- APIP (APAF1 interacting protein)
- ASNS (asparagine synthetase (glutamine-hydrolyzing))
- ASNSD1 (asparagine synthetase domain containing 1)
- BHMT (betaine--homocysteine S-methyltransferase)
- BHMT2 (betaine--homocysteine S-methyltransferase 2)
- EIF2B1 (eukaryotic translation initiation factor 2B subunit alpha)
- EIF2B2 (eukaryotic translation initiation factor 2B subunit beta)
- EIF2B4 (eukaryotic translation initiation factor 2B subunit delta)
- ENOPH1 (enolase-phosphatase 1)
- GOT1 (glutamic-oxaloacetic transaminase 1)
- GOT2 (glutamic-oxaloacetic transaminase 2)
- MRI1 (methylthioribose-1-phosphate isomerase 1)
- MTAP (methylthioadenosine phosphorylase)
- MTHFD1 (methylenetetrahydrofolate dehydrogenase, cyclohydrolase and formyltetrahydrofolate synthetase 1)
- MTHFD2L (methylenetetrahydrofolate dehydrogenase (NADP+ dependent) 2 like)
- MTHFR (methylenetetrahydrofolate reductase)
- MTR (5-methyltetrahydrofolate-homocysteine methyltransferase)
- MTRR (5-methyltetrahydrofolate-homocysteine methyltransferase reductase)
- PLOD1 (procollagen-lysine,2-oxoglutarate 5-dioxygenase 1)
- THNSL1 (threonine synthase like 1)
- THNSL2 (threonine synthase like 2)

Link: http://amigo.geneontology.org/amigo/term/GO:0009067
